acetylcholine receptor regulator activity
Macaca mulatta, Gene Ontology annotations

Interacting (directly or indirectly) with acetylcholine receptors such that the proportion of receptors in the active form is changed.

Identifier: GO:0030548
Parent terms: is a neurotransmitter receptor regulator activity
Child terms with annotated genes: acetylcholine receptor activator activity (3); acetylcholine receptor inhibitor activity (7)
Aspect: molecular function
Evidence codes: IBA biological aspect of ancestor; IEA electronic annotation; ISS sequence or structural similarity

Genes annotated directly (8):
- AGRN (agrin): enables, IBA
- LYNX1 (Ly6/neurotoxin 1): enables, ISS
- LYPD6 (LY6/PLAUR domain containing 6): enables, IEA
- LYPD6B (LY6/PLAUR domain containing 6B): enables, IBA; IEA
- PATE4 (prostate and testis expressed 4): enables, IEA
- PSCA (prostate stem cell antigen): enables, IBA
- SLURP2 (secreted LY6/PLAUR domain containing 2): enables, ISS
- TMEM35A (transmembrane protein 35A): enables, IBA; IEA

Further genes annotated to more specific terms (7):
- A0A5F7ZDP3
- CDK5 (cyclin dependent kinase 5)
- LOC100427419 (lymphocyte antigen 6G6e)
- LY6G6F (lymphocyte antigen 6 family member G6F)
- LY6H (lymphocyte antigen 6 family member H)
- LYPD1 (LY6/PLAUR domain containing 1)
- SLURP1 (secreted LY6/PLAUR domain containing 1)
